Organism: Mus musculus
Source: Gene Ontology annotations
Aspect: biological process
Evidence codes: IBA biological aspect of ancestor; IDA direct assay; IEA electronic annotation; IGI genetic interaction; IMP mutant phenotype; ISO sequence orthology; ISS sequence or structural similarity; TAS traceable author statement

Genes annotated directly (74):
- Aaas (achalasia, adrenocortical insufficiency, alacrimia): acts upstream of or within, IMP PMID:29362278
- Abcc1 (ATP-binding cassette, sub-family C member 1): acts upstream of or within, IMP (occurs in endothelial cell) PMID:16123331; IMP (occurs in retinal pigment epithelial cell) PMID:22442691; IMP PMID:26822305 | involved in, ISO; IEA
- Abcg2 (ATP binding cassette subfamily G member 2 (Junior blood group)): acts upstream of or within, IMP (occurs in corneal epithelial cell) PMID:20538997; IMP (occurs in cardiac muscle tissue) PMID:22116099; IMP PMID:22578166; IDA (occurs in heart) PMID:24727496; 1 more
- Abl1 (Abl proto-oncogene 1, non-receptor tyrosine kinase): acts upstream of or within, IMP PMID:17626041; ISO
- Aifm1 (apoptosis-inducing factor, mitochondrion-associated 1): involved in, TAS PMID:18309324
- Akt1 (Akt serine/threonine kinase 1): involved in, ISS
- Als2 (alsin Rho guanine nucleotide exchange factor): acts upstream of or within, IMP PMID:16107644
- Apoe (apolipoprotein E): acts upstream of or within, IMP PMID:8773783
- App (amyloid beta precursor protein): acts upstream of or within, IGI with Psen1 PMID:16478525
- Bcl2 (B cell leukemia/lymphoma 2): acts upstream of or within, IMP PMID:12855558
- Bloc1s6 (biogenesis of lysosomal organelles complex-1, subunit 6, pallidin): involved in, IGI with Fbn1 PMID:17496220
- Blvra (biliverdin reductase A): acts upstream of or within, IMP (occurs in erythrocyte) PMID:29195835; IMP PMID:34610553
- Cat (catalase): acts upstream of or within, IMP PMID:15178682; IDA PMID:17275685 | involved in, IEA; ISO
- Cd2ap (CD2-associated protein): acts upstream of or within, IMP PMID:28878342
- Cldn17 (claudin 17): acts upstream of or within, IMP PMID:35681477
- Comt (catechol-O-methyltransferase): acts upstream of or within, IMP PMID:19770404
- Coq7 (demethyl-Q 7): acts upstream of or within, IGI with Sod2 PMID:19478076; IMP PMID:19478076
- Cuedc2 (CUE domain containing 2): acts upstream of or within, IMP PMID:27286733
- Cygb (cytoglobin): involved in, ISO; IEA; ISS PMID:11320098
- Dcaf11 (DDB1 and CUL4 associated factor 11): acts upstream of or within, IMP PMID:38242270; IMP PMID:38301772
- Dram1 (DNA-damage regulated autophagy modulator 1): acts upstream of or within, IDA (occurs in placenta) PMID:32582984
- Epas1 (endothelial PAS domain protein 1): acts upstream of or within, IMP PMID:14608355; IGI with Sod2 PMID:17322295
- Ercc2 (excision repair cross-complementing rodent repair deficiency, complementation group 2): acts upstream of or within, IMP PMID:11950998 | involved in, IEA; ISO
- Ercc6 (excision repair cross-complementing rodent repair deficiency, complementation group 6): acts upstream of or within, IMP PMID:12509265; ISO | involved in, IEA; ISO
- Ero1a (endoplasmic reticulum oxidoreductase 1 alpha): acts upstream of or within, IDA PMID:25452428
- Esyt2 (extended synaptotagmin-like protein 2): acts upstream of or within, IMP PMID:25486202
- Esyt3 (extended synaptotagmin-like protein 3): acts upstream of or within, IMP PMID:25486202
- Etfdh (electron transferring flavoprotein, dehydrogenase): involved in, IDA PMID:17023274
- Fabp1 (fatty acid binding protein 1, liver): acts upstream of or within, IMP (part of response to alcohol; occurs in liver) PMID:23359610
- Fbn1 (fibrillin 1): involved in, IGI with Bloc1s6 PMID:17496220
- Fndc4 (fibronectin type III domain containing 4): acts upstream of or within, IMP PMID:39197598
- G6pdx (glucose-6-phosphate dehydrogenase X-linked): acts upstream of or within, IMP PMID:10627286; IMP PMID:14751857; IMP PMID:14757696; IMP PMID:15817708; 2 more
- Gab1 (growth factor receptor bound protein 2-associated protein 1): acts upstream of or within, IDA PMID:12808090
- Gclc (glutamate-cysteine ligase, catalytic subunit): involved in, ISS; ISO; IEA
- Gclm (glutamate-cysteine ligase, modifier subunit): acts upstream of or within, IMP PMID:12384496 | involved in, ISS; ISO; IEA
- Gpx1 (glutathione peroxidase 1): acts upstream of or within, IMP PMID:10428770; IMP PMID:10627575; IMP PMID:10915565; IMP PMID:11893559; 5 more | involved in, IEA
- Gpx4 (glutathione peroxidase 4): involved in, IMP PMID:25402683; IMP PMID:29290465; IEA
- Hmox1 (heme oxygenase 1): involved in, IBA; ISO; IEA
- Hmox2 (heme oxygenase 2): involved in, IBA; ISO
- Hnf1a (HNF1 homeobox A): acts upstream of or within, IMP PMID:10617683
- Ide (insulin degrading enzyme): acts upstream of or within, IDA PMID:26637123
- Idh1 (isocitrate dehydrogenase 1 (NADP+), soluble): acts upstream of or within, IDA PMID:12031902
- Jak2 (Janus kinase 2): involved in, ISS; ISO; IEA
- Lias (lipoic acid synthetase): acts upstream of or within, IMP PMID:18845616
- Mt3 (metallothionein 3): involved in, IMP PMID:19635467
- Mtf1 (metal response element binding transcription factor 1): acts upstream of or within, IMP PMID:9582278
- Nqo1 (NAD(P)H dehydrogenase, quinone 1): acts upstream of or within, IMP PMID:15386390 | involved in, IEA
- Nxnl1 (nucleoredoxin-like 1): involved in, IMP PMID:27025156; IMP PMID:25415434; IEA; ISO
- Oxsr1 (oxidative-stress responsive 1): involved in, IDA PMID:12386165
- Park7 (Parkinson disease (autosomal recessive, early onset) 7): involved in, IMP PMID:15784737; IBA; ISO; IEA
- Ppif (peptidylprolyl isomerase F (cyclophilin F)): acts upstream of or within, IGI with Trp53 PMID:22726440
- Ppp1r15b (protein phosphatase 1, regulatory subunit 15B): acts upstream of or within, IDA PMID:14638860; IMP PMID:14638860
- Prdx1 (peroxiredoxin 1): acts upstream of or within, IMP PMID:15858817; IDA PMID:8360158 | involved in, IBA; IEA
- Prdx2 (peroxiredoxin 2): acts upstream of or within, TAS PMID:9115640 | involved in, IBA; ISO; IEA
- Prdx3 (peroxiredoxin 3): acts upstream of or within, IMP PMID:17316558; IMP PMID:18544346 | involved in, IBA; IEA; ISO
- Prdx4 (peroxiredoxin 4): acts upstream of or within, IMP PMID:19105792 | involved in, IBA; IEA
- Prdx5 (peroxiredoxin 5): involved in, IEA; ISO; ISS PMID:10514471
- Prkn (parkin RBR E3 ubiquitin protein ligase): involved in, ISS
- Prnp (prion protein): acts upstream of or within, IDA PMID:12500977
- Psen1 (presenilin 1): acts upstream of or within, IMP PMID:10097174; IGI with App PMID:16478525
- Psip1 (PC4 and SFRS1 interacting protein 1): involved in, IDA PMID:11027629
- Psmb5 (proteasome (prosome, macropain) subunit, beta type 5): acts upstream of or within, IDA PMID:15198663 | involved in, IEA; ISO
- Rcan1 (regulator of calcineurin 1): acts upstream of or within, IGI with Rcan2 (occurs in skeletal muscle tissue) PMID:16648267
- Rcan2 (regulator of calcineurin 2): acts upstream of or within, IGI with Rcan1 (occurs in skeletal muscle tissue) PMID:16648267
- Rgs14 (regulator of G-protein signaling 14): involved in, ISS; ISO; IEA
- Rrm2b (ribonucleotide reductase M2 B (TP53 inducible)): acts upstream of or within, IMP PMID:12858174
- Sod1 (superoxide dismutase 1, soluble): acts upstream of or within, IDA PMID:12223545; IMP PMID:16716900; IMP PMID:17059387 | involved in, ISO; IEA
- Sod2 (superoxide dismutase 2, mitochondrial): acts upstream of or within, IGI with Gpx1 PMID:15182862; IGI with Sod2 PMID:15182862; IMP PMID:15182862; IGI with Epas1 PMID:17322295; 2 more | involved in, IEA
- Srxn1 (sulfiredoxin 1 homolog (S. cerevisiae)): involved in, IDA PMID:15448164; IEA; ISO
- Stc2 (stanniocalcin 2): acts upstream of or within, IMP PMID:21746875
- Trp53 (transformation related protein 53): acts upstream of or within, IMP PMID:17591690; IGI with Ppif PMID:22726440 | involved in, IEA
- Txnip (thioredoxin interacting protein): acts upstream of or within, IDA PMID:10843682 | involved in, IBA; IEA; ISO
- Usp25 (ubiquitin specific peptidase 25): involved in, IMP PMID:23453926
- Xpa (xeroderma pigmentosum, complementation group A): acts upstream of or within, IMP PMID:11950998; IMP PMID:12509265

Genes annotated directly: involved in, IEA (24):
- Gpx7 (glutathione peroxidase 7)
- Upk3bl (uroplakin 3B-like)
- Ptgs2 (prostaglandin-endoperoxide synthase 2)
- Lpo (lactoperoxidase)
- Pxdn (peroxidasin)
- Epx (eosinophil peroxidase)
- Ptgs1 (prostaglandin-endoperoxide synthase 1)
- Gpx5 (glutathione peroxidase 5)
- Hao1 (hydroxyacid oxidase 1, liver)
- Duox1 (dual oxidase 1)
- Btg1 (BTG anti-proliferation factor 1)
- Gpx3 (glutathione peroxidase 3)
- Msrb3 (methionine sulfoxide reductase B3)
- Slc23a2 (solute carrier family 23 (nucleobase transporters), member 2)
- Gpx8 (glutathione peroxidase 8 (putative))
- Alad (aminolevulinate, delta-, dehydratase)
- Gpx6 (glutathione peroxidase 6)
- Msrb2 (methionine sulfoxide reductase B2)
- Lcn2 (lipocalin 2)
- Duox2 (dual oxidase 2)
- Pcna (proliferating cell nuclear antigen)
- Mmp14 (matrix metallopeptidase 14 (membrane-inserted))
- Gpx2 (glutathione peroxidase 2)
- Tpo (thyroid peroxidase)

Genes annotated directly: involved in, ISO; IEA (11):
Fgf8, Ca3, mt-Nd3, Tat, Ucn, Camk2g, mt-Co1, Tor1a, Atox1, Mmp2, Map2k1

Genes annotated directly: involved in, IEA; ISO (31):
Ercc3, Ripk1, Ubr4, Selenok, Chrna4, Dgkk, Psma3, Psmb1, Pink1, Psmb2, Psmb6, Trim25, Trim32, Sirt1, Psma6, Psmb7, Psmb3, Prdx6b, Ercc8, Prdx6, Psma5, Lrrk2, Psma4, Psma1, Psmb4,
1600014C10Rik, Nfe2l2, Ercc1, Psma2, Mpo, Psma7

Genes annotated directly: acts upstream of or within, ISO (8):
Cul3 Keap1 Ubr5 Atm Rbx1 Itch Aldh3b1 Eif2ak3

Genes annotated directly: involved in, ISO (13):
- Aldh1a1 (aldehyde dehydrogenase family 1, subfamily A1)
- Atrn (attractin)
- Grk2 (G protein-coupled receptor kinase 2)
- Mapk8 (mitogen-activated protein kinase 8)
- Mmp9 (matrix metallopeptidase 9)
- Mutyh (mutY DNA glycosylase)
- Neil1 (nei endonuclease VIII-like 1 (E. coli))
- Nfkb1 (nuclear factor of kappa light polypeptide gene enhancer in B cells 1, p105)
- Pnkp (polynucleotide kinase 3'- phosphatase)
- Prkcd (protein kinase C, delta)
- Tlr4 (toll-like receptor 4)
- Txnrd1 (thioredoxin reductase 1)
- Wrn (Werner syndrome RecQ like helicase)

Genes annotated directly: involved in, ISS; IEA; ISO (5):
- Banf1 (BAF nuclear assembly factor 1)
- Naprt (nicotinate phosphoribosyltransferase)
- Ogg1 (8-oxoguanine DNA-glycosylase 1)
- Rbpms (RNA binding protein gene with multiple splicing)
- Thg1l (tRNA-histidine guanylyltransferase 1-like (S. cerevisiae))

Genes annotated directly: acts upstream of or within, ISO | involved in, IEA; ISO (4):
Ate1, Kcmf1, Foxo4, Chek2

Genes annotated directly: involved in, IBA (4):
Meak7, Ncoa7, Oxr1, Tldc2

Further genes annotated to more specific terms (249):
Abcc9 Abl2 Adam9 Adprs Agap3 Aif1 Aldh3a2 Ambp Ankzf1 Anxa1 Apex1 Apoa4 Apod Aqp1 Areg Arl6ip5 Arnt Atf2 Atf4 Atg7 Atp13a2 Atp2a2 Atp7a Axl Bak1
Becn1 Bmal1 Bmp4 Bnip3 Brf2 Btk Capn1 Capn2 Casp3 Casp6 Cbx8 Ccs Cd36 Cd38 Cdk1 Cdkn2a Cfl1 Chchd2 Chchd4 Coa8 Col1a1 Col6a1 Cpe Crk Cryaa
Cryab Crygd Cryge Crygf Cst3 Cul1 Cyp11a1 Cyp1b1 Dapk1 Ddias Dhrs2 Dusp1 Ect2 Edn1 Ednra Eef2 Eif2s1 Endog Ercc6l2 Ermp1 Ern1 Etv5 Ezh2 Fancc Fancd2
Fbxo31 Fchsd1 Fer Fos Foxo1 Foxo3 Foxp3 Fxn Fyn G6pd2 Ggt1 Gja3 Glrx2 Gpr37 Gpr37l1 Gsr Gstp1 Hdac1 Hdac2 Hdac6 Hif1a Hsf1 Hsp90aa1 Hspa8 Hspd1
Htra2 Hyal1 Hyal2 Il18rap Il6 Jun Kat2b Kcna5 Kdm6b Klf2 Klf4 Kpna4 Lck Lig1 Lonp1 Map2k4 Map3k5 Mapk13 Mapk7 Mapk9 Mb Mdm2 Mgat3 Mgst1 Mmp3
Msra mt-Nd1 mt-Nd6 Myb Naglu Net1 Ngb Ngfr Nme5 Nme8 Nos3 Nox1 Nppa Nr4a2 Nr4a3 Nudt15 Oser1 Pam Parp1 Pcgf2 Pdcd10 Pdgfd Pdgfra Pdgfrb Pdk2
Penk Pex10 Pex12 Pex13 Pex14 Pex2 Pex5 Pjvk Pla2r1 Pld2 Plekha1 Plk3 Pml Pnpt1 Ppargc1a Ppef2 Ppia Ppp2cb Ppp5c Prkaa1 Prkaa2 Prkca Prkd1 Prkra Prr5l
Psap Ptk2b Ptprk Ptprn Pycr1 Pycr2 Pyroxd1 Rad52 Rbfox2 Rbm11 Rela Rhob Ripk3 Rlig1 Rnf112 Rnf146 Romo1 Rps3 Scgb1a1 Selenon Selenos Sesn2 Setx Sin3a Sirpa
Sirt2 Sirt6 Slc11a2 Slc1a1 Slc25a24 Slc4a1 Slc4a11 Slc7a11 Slc8a1 Smpd3 Snca Sod3 Sp1 Sphk1 Src Star Stat6 Stau2 Stk24 Stk25 Stk26 Stx2 Stx4a Tacr1 Tbc1d24
Tet1 Tmem161a Tmigd1 Tnfaip3 Top2b Trex1 Trp53inp1 Trpa1 Trpc6 Trpm2 Txn1 Txndc2 Txnrd2 Ucp1 Ucp2 Ucp3 Vkorc1l1 Vrk2 Wnt16 Xbp1 Xrcc1 Zc3h12a Zfp277 Zfp580

GO term: response to oxidative stress
Any process that results in a change in state or activity of a cell or an organism (in terms of movement, secretion, enzyme production, gene expression, etc.) as a result of oxidative stress, a state often resulting from exposure to high levels of reactive oxygen species, e.g. superoxide anions, hydrogen peroxide (H2O2), and hydroxyl radicals.
Identifier: GO:0006979
Parent terms: is a response to stress
Child terms with annotated genes: response to reactive oxygen species (200); response to hydroperoxide (19); cellular response to oxidative stress (242); detection of oxidative stress (1); response to photooxidative stress (1)
